microRNA: rno-miR-511-5p
Species: Rattus norvegicus
Database: miRDB v6.0
Method: targets predicted by MirTarget, scored from 50 to 100; a score above 80 is most likely real

Predicted targets, score 80 to 90 (23):
Rab11a, Dennd6a, Rpe, Nab1, Pds5b, Gatm, Pls3, Epc1, Rcor1, Epha4, Ccni, Zfp329, Slc41a2, Aftph, Bicdl1, Pcdha4, Ift80, Nap1l1, Yipf6, Xpo4, Spx, Otulin, Ap3s1

Predicted targets, score 90 to 100 (3):
Slc25a46, Elapor2, Emc1
